Phenotype: nutrient utilization: normal
Species: Candida albicans SC5314
Database: Candida Genome Database phenotype annotations
Description: The ability to utilize specified substances as nutrients.
Child terms with annotated genes: nutrient utilization: normal (bovine serum albumin) (1)

Genes whose perturbation gives this phenotype (2):
- CAALFM_C400290CA (uncharacterized protein): null, homozygous diploid, classical genetics, grows normally on both on both catechol and hydroquinone as nutrient source PMID:41060011
- ZCF10 (Zcf10p): null, homozygous diploid, classical genetics, grows normally on both on both catechol and hydroquinone as nutrient source PMID:41060011

Further genes annotated to more specific terms (1):
- CAC2 (Cac2p)
